# csta

Organism: Homo sapiens
Source: Harmonizome dataset GeneRIF Biological Term Annotations
Set type: biological term
Association: gene-biological term associations from literature-supported statements describing functions of genes
Measurement: association by literature curation

Genes (8):
CSTA, DSP, HLA-C, IGF1, IGFBP7, MYOC, SDC1, SEC24A
